GO term: C-X-C motif chemokine 12 receptor activity
Species: Homo sapiens
Database: Gene Ontology annotations
Description: Combining with the C-X-C motif chemokine 12 (CXCL12) and transmitting the signal from one side of the membrane to the other to initiate a change in cell activity.
Identifier: GO:0038147
Synonyms: CXCL12 receptor activity; stromal cell-derived factor-1 receptor activity
Parent terms: is a C-X-C chemokine receptor activity
Aspect: molecular function
Evidence codes: IDA direct assay

Genes annotated directly (1):
- CXCR4 (C-X-C motif chemokine receptor 4): enables, IDA PMID:28978524; IDA (has input GNAI1; part of adenylate cyclase-inhibiting G protein-coupled receptor signaling pathway; part of CXCL12-activated CXCR4 signaling pathway) PMID:39093700
